negative regulation of hypoxia-induced intrinsic apoptotic signaling pathway (GO:1903298)
Mus musculus, miEAA, GO Annotations indirect mature

microRNAs (13):
- mmu-miR-149-5p
- mmu-miR-15a-5p
- mmu-miR-181a-5p
- mmu-miR-3072-3p
- mmu-miR-324-3p
- mmu-miR-343
- mmu-miR-3473d
- mmu-miR-384-3p
- mmu-miR-421-5p
- mmu-miR-674-5p
- mmu-miR-712-5p
- mmu-miR-758-3p
- mmu-miR-9-5p
